Organism: Sus scrofa
Source: Gene Ontology annotations
Aspect: cellular component
Evidence codes: IBA biological aspect of ancestor; IEA electronic annotation

Genes annotated directly (2):
- GTF2F1: part of, IBA; IEA
- GTF2F2: part of, IEA

GO term: transcription factor TFIIF complex
A general transcription initiation factor which in humans consists of a heterodimer of an alpha and a beta subunit. Helps recruit RNA polymerase II to the initiation complex and promotes translation elongation.
Identifier: GO:0005674
Parent terms: is a RNA polymerase II transcription regulator complex; part of RNA polymerase II, holoenzyme
